# NON-MOTILE CILIUM

Organism: Homo sapiens
Source: Enrichr library COMPARTMENTS Curated 2025
Set type: proteins located in a subcellular compartment
Resource: https://compartments.jensenlab.org/Search

Genes (115):
- BSG (basigin (Ok blood group))
- USH1G (USH1 protein network component sans)
- GRXCR1 (glutaredoxin and cysteine rich domain containing 1)
- GRK1 (G protein-coupled receptor kinase 1)
- OPN4 (opsin 4)
- OCRL (OCRL inositol polyphosphate-5-phosphatase)
- SHANK2 (SH3 and multiple ankyrin repeat domains 2)
- PHYH (phytanoyl-CoA 2-hydroxylase)
- KIAA1549 (KIAA1549)
- GRK4 (G protein-coupled receptor kinase 4)
- OPN1MW3 (opsin 1, medium wave sensitive 3)
- CIB2 (calcium and integrin binding family member 2)
- DRD5 (dopamine receptor D5)
- TSGA10IP (testis specific 10 interacting protein)
- GUCY2D (guanylate cyclase 2D, retinal)
- LCA5 (lebercilin LCA5)
- GUCY2F (guanylate cyclase 2F, retinal)
- PKD1L1 (polycystin 1 like 1, transient receptor potential channel interacting)
- BBS4 (Bardet-Biedl syndrome 4)
- RD3 (RD3 regulator of GUCY2D)
- GNA11 (G protein subunit alpha 11)
- OPN1LW (opsin 1, long wave sensitive)
- GNAQ (G protein subunit alpha q)
- CNGA1 (cyclic nucleotide gated channel subunit alpha 1)
- SSTR3 (somatostatin receptor 3)
- IFT57 (intraflagellar transport 57)
- IFT52 (intraflagellar transport 52)
- ARL13B (ARF like GTPase 13B)
- MAGI2 (membrane associated guanylate kinase, WW and PDZ domain containing 2)
- RRH (retinal pigment epithelium-derived rhodopsin homolog)
- PCARE (photoreceptor cilium actin regulator)
- DYNLL2 (dynein light chain LC8-type 2)
- RPGR (retinitis pigmentosa GTPase regulator)
- IFT20 (intraflagellar transport 20)
- WDR19 (WD repeat domain 19)
- USH1C (USH1 protein network component harmonin)
- NPHP4 (nephrocystin 4)
- PDE6G (phosphodiesterase 6G)
- PROM1 (prominin 1)
- CNGA2 (cyclic nucleotide gated channel subunit alpha 2)
- TTC8 (tetratricopeptide repeat domain 8)
- ABCA4 (ATP binding cassette subfamily A member 4)
- OPN1SW (opsin 1, short wave sensitive)
- CNGB3 (cyclic nucleotide gated channel subunit beta 3)
- LYAR (Ly1 antibody reactive)
- RNF7 (ring finger protein 7)
- CEP290 (centrosomal protein 290)
- MAPRE2 (microtubule associated protein RP/EB family member 2)
- MKKS (MKKS centrosomal shuttling protein)
- DCDC2 (doublecortin domain containing 2)
- FAM161A (FAM161 centrosomal protein A)
- MCHR1 (melanin concentrating hormone receptor 1)
- PNKD (PNKD metallo-beta-lactamase domain containing)
- PPEF2 (protein phosphatase with EF-hand domain 2)
- PDE6B (phosphodiesterase 6B)
- PCDH15 (protocadherin related 15)
- NPHP1 (nephrocystin 1)
- RHOD (ras homolog family member D)
- SPATA7 (spermatogenesis associated 7)
- TULP3 (TUB like protein 3)
- HYLS1 (HYLS1 centriolar and ciliogenesis associated)
- PEX6 (peroxisomal biogenesis factor 6)
- IFT122 (intraflagellar transport 122)
- GUCA1ANB-GUCA1A (GUCA1ANB-GUCA1A readthrough)
- RP1L1 (RP1 like 1)
- DHRS3 (dehydrogenase/reductase 3)
- PRCD (photoreceptor disc component)
- ERICH3 (glutamate rich 3)
- NAPEPLD (N-acyl phosphatidylethanolamine phospholipase D)
- RPGRIP1 (RPGR interacting protein 1)
- SPTBN5 (spectrin beta, non-erythrocytic 5)
- POC5 (POC5 centriolar protein)
- DRD2 (dopamine receptor D2)
- PRKD2 (protein kinase D2)
- ATP1A4 (ATPase Na+/K+ transporting subunit alpha 4)
- STRC (stereocilin)
- PDE6H (phosphodiesterase 6H)
- PDE6A (phosphodiesterase 6A)
- RPGRIP1L (RPGRIP1 like)
- GUCA1B (guanylate cyclase activator 1B)
- DRD1 (dopamine receptor D1)
- GNAT1 (G protein subunit alpha transducin 1)
- CETN1 (centrin 1)
- RAB8A (RAB8A, member RAS oncogene family)
- ALPK3 (alpha kinase 3)
- ARL13A (ARF like GTPase 13A)
- SEPTIN7 (septin 7)
- GRK7 (G protein-coupled receptor kinase 7)
- CEP250 (centrosomal protein 250)
- GNAT2 (G protein subunit alpha transducin 2)
- PKD2L1 (polycystin 2 like 1, transient receptor potential cation channel)
- STX3 (syntaxin 3)
- OPN3 (opsin 3)
- CDC14A (cell division cycle 14A)
- GNAT3 (G protein subunit alpha transducin 3)
- IFT88 (intraflagellar transport 88)
- ARL3 (ARF like GTPase 3)
- TULP1 (TUB like protein 1)
- CEP89 (centrosomal protein 89)
- TOPORS (TOP1 binding arginine/serine rich protein, E3 ubiquitin ligase)
- CNGA4 (cyclic nucleotide gated channel subunit alpha 4)
- TBCC (tubulin folding cofactor C)
- SLC24A4 (solute carrier family 24 member 4)
- IQCB1 (IQ motif containing B1)
- CFAP410 (cilia and flagella associated protein 410)
- GUCA1C (guanylate cyclase activator 1C)
- SEPTIN9 (septin 9)
- SEPTIN2 (septin 2)
- MYO7A (myosin VIIA)
- CNGB1 (cyclic nucleotide gated channel subunit beta 1)
- GNB1 (G protein subunit beta 1)
- CFAP69 (cilia and flagella associated protein 69)
- GNGT1 (G protein subunit gamma transducin 1)
- KNCN (kinocilin)
- AHI1 (Abelson helper integration site 1)
